Organism: Schizosaccharomyces pombe
Source: Gene Ontology annotations
Aspect: biological process
Evidence codes: IBA biological aspect of ancestor; IEA electronic annotation; IMP mutant phenotype

Genes annotated directly (2):
- pog1 (DNA polymerase): involved in, IMP PMID:17868468; IEA; IBA
- rnh1 (ribonuclease H Rnh1): involved in, IBA

GO term: mitochondrial DNA replication
The process in which new strands of DNA are synthesized in the mitochondrion.
Identifier: GO:0006264
Synonyms: mtDNA replication; replication of mitochondrial DNA
Parent terms: is a DNA-templated DNA replication; is a mitochondrial DNA metabolic process
